Relations of Homo sapiens CTBP1-AS in curated interaction databases, through Pathway Commons

CTBP1-AS interacts with TRIM25 (BioGRID) [PMID 29117863].